RNF216P1 (Homo sapiens): relations recorded in curated interaction databases

RNF216P1 interacts with MOV10 (BioGRID) [PMID 22658674]; NXF1 (BioGRID) [PMID 22658674]; RPS27A (BioGRID) [PMID 33961781]; TRIM25 (BioGRID) [PMID 29117863]; UBA52 (BioGRID) [PMID 33961781]; UBB (BioGRID) [PMID 33961781]; UBC (BioGRID) [PMID 33961781].